microRNA set: Sh2d1a
Species: Mus musculus
Database: miEAA, miRTarBase mature

microRNAs (3):
mmu-miR-218-5p mmu-miR-5104 mmu-miR-669d-5p
